Organism: Homo sapiens
Source: ChEA3 tissue library, skin
Content: genes co-expressed with the factor in samples of this tissue

Co-expressed genes (300):
CLSTN1, TMEM63B, CNOT12, APP, AARS1, SLC9A1, MICALL1, C22orf23, SREBF2, MKNK2, ZFAND3, GNB1, PITPNM3, HYOU1, PLXNB2, SLC3A2, AGRN, TNFRSF10B, SLC7A5, UNC5B, TRIM25, PCK2, KHNYN, FLII, DLST,
GTPBP2, UBAP1, VEGFA, CEP170B, ATXN7L3, SLC1A5, ITGA3, LONP1, ATRN, VAV2, PDIA3, P4HB, FLNB, MID1IP1, CDC42BPB, CAPN1, TMEM61, GARS1, NOMO1, NHSL3, LEMD2, IGF2R, CDH3, SRC, MGAT4B,
GPR107, SYT7, BAIAP2L1, BCL9L, SHC1, EVPLL, TRIB3, XPOT, BSG, SLC75A1, ATXN2L, PPP2R5B, SEL1L3, EPHB4, HK1, ARHGEF18, ARL8A, MAPKAPK2, PTPRF, LRRC8A, ALDH4A1, MARS1, QSOX1, UBN1, UBE2Z,
SEMA3F, GPC1, TPD52L2, VPS37C, ADAM15, YAP1, WASF2, SCRIB, ZDHHC5, PI4K2A, SESN2, SEC61A1, ZNF598, TLE5, LAMP1, YKT6, STRN4, SCAF1, COL4A6, OPLAH, DAB2IP, GSK3A, UPF1, CHTF8, DDIT4,
ZNF777, FAM168B, HSF1, LURAP1L, SMURF1, KIF1C, AC005077.14, DVL1, SBF1, ISY1-RAB43, MYH9, RAB35, ZNF282, PPP1R18, PVR, LAMB3, AL034550.1, TMEM184B, ECE1, BCL2L1, AP2A1, MARK2, MINK1, SPINT2, MAFG,
BCR, GIPC1, BAHD1, EPS8L2, EFNB1, RNF145, NHERF1, ARHGEF2, DNAJB2, STIM1, SEC16A, AC093162.5, RP11-434D2.11, KLC2, RAD23A, AXIN1, TSSK5P, GRN, ERICH2, TRAF7, BAG6, DDR1, CTNNA1, HSPA5, MFN2,
VASP, LSM14B, SSH3, MMP14, RP5-1187M17.10, RBCK1, HNRNPUL2, EVI5L, STXBP2, DNAJC5, SND1, GANAB, ARF3, HNRNPUL2-BSCL2, UBA1, AREG, FKBP8, NDRG1, RAB5C, MAP7D1, ZNF653, ATF4, OCRL, SERINC2, CIZ1,
UPP1, MARK4, JOSD1, GRINA, NUCB1, CELSR1, CHPF, LRP5, PTPN23, HDGF, MOGS, FAM120A, ERF, NCK2, CORO1B, CMTM4, SIN3B, FOXK2, ESYT1, COL7A1, CDCP1, SMARCD1, CDH1, MAP1LC3B, SLC16A13,
TRIP10, EXT2, UBE2H, DIAPH1, HIRA, SLC20A2, PPP6R1, GNB2, ODC1, FBXO2, MARK1, SEC24C, NELFB, PRKCSH, PRRC2A, RGP1, LRRC59, REXO1, TNFRSF21, NOTCH1, CANT1, GMEB2, SPINT1, MISP, ATP2A2,
CTC-281F24.5, NECTIN1, ABCC1, ADM2, PCDHAC2, CLPTM1, NDST1, TOLLIP, TSSK6, SLC22A14, CBX4, FZR1, ITPR3, PLEC, RP11-343C2.11, DAZAP1, PRNP, CDK16, ADGRG1, KLF16, PWWP2B, SLC2A1, EPHA2, SQSTM1, SYVN1,
MAP2K1, ZNF185, STARD3, LRP10, GALNT2, POLR2A, TNIP1, PITPNM1, TAS2R6P, APLP2, CLPTM1L, NFKBIL1, FURIN, CCDC9, PPP3R1, AP2B1, OGDH, PPP2CB, PACSIN3, CTD-2331H12.5, TBC1D2, TMBIM1, SPATA31F1, AJUBA, ATP13A2,
LSR, CIC, FBRS, PNPLA6, SAFB, SH3BP1, RRBP1, GNAI2, MAP4, FSTL3, ZNF865, HCG4P3, WDTC1, DAPK3, PPP1R9B, SNX33, DOCK6, TMEM102, HSPB1, ZC3H3, TMED7-TICAM2, TPBG, KRT17, EPAS1, PRX

Transcription factor: NFE2L1 (NFE2 like bZIP transcription factor 1)
